GO term: cellular heat acclimation
Species: Saccharomyces cerevisiae S288C
Database: Gene Ontology annotations
Description: Any process that increases heat tolerance of a cell in response to high temperatures.
Identifier: GO:0070370
Synonyms: cellular thermotolerance
Parent terms: is a heat acclimation; is a cellular response to heat
Aspect: biological process
Evidence codes: IBA biological aspect of ancestor; IMP mutant phenotype

Genes annotated directly (2):
- HSP104 (chaperone ATPase HSP104): involved in, IMP PMID:2188365; IBA
- HSP12 (lipid-binding protein HSP12): involved in, IMP PMID:20797624
